# neurodegeneration with brain iron accumulation 3

Organism: Caenorhabditis elegans
Source: Alliance of Genome Resources disease annotations
Evidence codes: IEA electronic annotation

A neurodegeneration with brain iron accumulation that has material basis in autosomal dominant inheritance of mutation in the FTL gene on chromosome 19q13.33.

Associated genes (1):
- ftn-2 (Ferritin): implicated via orthology, IEA based on FTL (Hsa)

Identifier: DOID:0110737
Synonyms: adult basal ganglia disease; basal ganglia disease, adult-onset; ferritin-related neurodegeneration; hereditary ferritinopathy; NBIA3; neuroferritinopathy
Parent terms: is a autosomal dominant disease; is a neurodegeneration with brain iron accumulation
